Relations of Homo sapiens RBP7 in curated interaction databases, through Pathway Commons

RBP7 interacts with APPL2 (IntAct/BioGRID) [PMID 25814554]; C2orf76 (BioGRID) [PMID 35831314]; DAPP1 (IntAct/BioGRID) [PMID 25814554]; DDX39A (BioGRID) [PMID 32393512]; DOK4 (IntAct/BioGRID) [PMID 25814554]; HSH2D (IntAct/BioGRID) [PMID 25814554]; LHFPL4 (BioGRID) [PMID 33961781]; NCKIPSD (IntAct/BioGRID) [PMID 32296183]; PIK3R3 (IntAct/BioGRID) [PMID 25814554]; SOCS4 (IntAct/BioGRID) [PMID 25814554]; YRDC (BioGRID) [PMID 35831314].